Organism: Homo sapiens
Source: Harmonizome dataset GO Molecular Function Annotations 2023
Set type: molecular function
Association: gene-molecular function associations from curated gene annotations
Measurement: association by literature curation

Genes (10):
- VRK1 (VRK serine/threonine kinase 1)
- RPS6KA4 (ribosomal protein S6 kinase A4)
- DYRK1A (dual specificity tyrosine phosphorylation regulated kinase 1A)
- CHEK1 (checkpoint kinase 1)
- PKN1 (protein kinase N1)
- PRKCA (protein kinase C alpha)
- HASPIN (histone H3 associated protein kinase)
- JAK2 (Janus kinase 2)
- RPS6KA5 (ribosomal protein S6 kinase A5)
- PRKCB (protein kinase C beta)

Set: histone H3 kinase activity
Link: http://amigo.geneontology.org/amigo/term/GO:0140996
